mitotic DNA replication lagging strand elongation
Aspergillus nidulans FGSC A4, Gene Ontology annotations

Any lagging strand elongation that is involved in mitotic cell cycle DNA replication.

Identifier: GO:1903459
Synonyms: lagging strand elongation involved in DNA replication involved in S phase involved in mitotic cell cycle; lagging strand elongation involved in DNA replication involved in S-phase involved in mitotic cell cycle; lagging strand elongation involved in mitotic DNA replication; lagging strand elongation involved in mitotic nuclear cell cycle DNA replication
Parent terms: is a lagging strand elongation; is a DNA strand elongation involved in mitotic DNA replication
Aspect: biological process
Evidence codes: IEA electronic annotation

Genes annotated directly (1):
- ANIA_07325 (DNA-directed DNA polymerase delta POL3): involved in, IEA
